Gene set: BTB/POZ fold
Species: Homo sapiens
Database: Harmonizome dataset InterPro Predicted Protein Domain Annotations
Link: https://www.ebi.ac.uk/interpro/entry/IPR011333
Set type: protein domain
Association: protein-protein domain associations by sequence similarity to domain signatures
Measurement: association by computational motif search

Genes (185):
KLHL34 KLHL3 KLHL5 KLHL20 SHKBP1 HIC2 KCNG4 ZBTB17 KLHL12 KCTD15 ZBTB6 ZBTB8B KBTBD12 ZBTB32 BTBD1 MYNN ZBTB12 KCNA4 KCNA2 KCNA10 KCNA1 ZBTB40 KLHL30 KLHL2 KCNF1
KLHL6 KCNC1 BTBD3 ZBTB46 KCNS2 KCNC3 KLHL25 BTBD8 KBTBD4 PATZ1 BCL6B BTBD7 ZBTB9 ZBTB41 ZBTB24 KCTD4 ZBTB45 KCTD3 BTBD16 ZBTB26 KLHL36 KLHL38 KCNS3 SPOP KLHL11
ZBTB48 KCTD5 KLHL27 KLHL14 BTBD2 KCNS1 SKP1 KCNV1 KCNG2 BACH2 BTBD10 KLHL8 KCTD21 RHOBTB3 RCBTB1 SLX4 HIC1 KBTBD13 KCTD17 ZBTB44 NACC2 KCTD20 ZBTB38 ABTB2 KCTD12
KCNB1 ZBTB34 KCTD1 ZBTB7C KCNA6 KCTD6 KLHL33 ZBTB3 TNFAIP1 BACH1 KCNC2 KCNRG KCNC4 ZBTB8A KLHL28 KBTBD6 BTBD19 ZBTB4 ZBTB43 KBTBD3 ZBTB33 KLHL4 RHOBTB1 KCTD9 KCTD2
KEAP1 KLHL32 KLHL13 ZBTB25 LZTR1 KCND2 KCNG1 PHOSPHO2-KLHL23 BTBD9 NACC1 KCTD14 KCTD13 ZBTB11 KLHL41 KLHL24 ZBTB39 KCTD10 ZBTB7B RHOBTB2 KLHL17 KLHL7 KLHL18 KCTD16 ZBTB14 ZBTB47
KCND1 BCL6 KCND3 ENC1 KBTBD2 IVNS1ABP KLHL31 KLHL9 KLHL10 ZBTB20 RCBTB2 CCIN ZBTB5 KCNA3 KBTBD8 ZBTB35 KLHL42 ANKFY1 KCTD8 KCTD7 IBTK ZBTB7A BTBD17 ZBTB37 KCNA7
KCNG3 ZBTB18 KCNB2 KLHL15 SPOPL KCTD18 KLHL1 ELOC KCNV2 KLHL21 KCNA5 GMCL1 ZBTB42 ZBTB21 KBTBD11 KCTD11 ZBTB10 ZBTB1 GAN BTBD6 KLHL22 KLHL26 ZBTB2 KBTBD7 KLHL35
KLHL40 ZBTB22 ZBTB49 GZF1 KCTD19 ABTB3 ZBTB16 BTBD18 KLHL29 ABTB1
